SOX8
Homo sapiens, miEAA, NPInter mature

microRNAs (11):
- hsa-miR-1202
- hsa-miR-125a-3p
- hsa-miR-18b-3p
- hsa-miR-27a-3p
- hsa-miR-27b-3p
- hsa-miR-3149
- hsa-miR-4271
- hsa-miR-432-3p
- hsa-miR-564
- hsa-miR-615-3p
- hsa-miR-675-3p
